Leukemia_Dixon-McIver08_16genes
Homo sapiens, GeneSigDB

Table 2b. List of 16 miRNAs showing down regulated expression levels between leukaemia samples and normal bone marrow

Tissue: Leukemia
Study organism: Human
Platform: miRNA Array
Source paper: PMID 18478077, Table2b1

Genes (16):
MIR302D MIR367 MIR15B MIR372 MIR34C MIR184 MIR30A MIR199A1 MIR147A MIR103A1 MIR302B MIR325 MIR182 MIR151A MIR9-1 MIR26A1
